NONMMUG042588
Mus musculus, miEAA, NPInter mature

microRNAs (5):
mmu-miR-182-5p, mmu-miR-7002-3p, mmu-miR-16-5p, mmu-miR-218-5p, mmu-miR-195a-5p
